PMC5684533-mmc2.docx-0-AKT2 AKT2
Homo sapiens, Enrichr library Rummagene kinases

Study: PMC5684533
Set type: gene sets mined from supplementary tables of open-access papers
Resource: https://rummagene.com/

Genes (36):
CYP17A1, NKX2-1, KMT2A, TIPARP, FGF4, BCL6, FOXA1, FANCL, ERBB4, MAP3K1, CDX2, MLH1, JUN, IL7R, PRKDC, RB1, SOCS1, HOXA3, STAT3, RAC2, TSC1, CCND1, EP300, AXIN1, NTRK2,
SKP2, CREBBP, WWP1, ARFRP1, PAX5, GNAS, EZH2, CDH20, BRD4, RUNX1, PIK3CG
